microRNA set: Aquaporin-mediated transport
Species: Homo sapiens
Database: miEAA, miRPathDB Reactome mature

microRNAs (5):
hsa-miR-1246 hsa-miR-1287-5p hsa-miR-331-3p hsa-miR-6816-3p hsa-miR-8080
